Organism: Homo sapiens
Source: Human Phenotype Ontology gene annotations

Genes with this phenotype in their diseases (1):
- BANF1 (barrier to autointegration nuclear assembly factor 1): Nestor-Guillermo progeria syndrome (OMIM:614008, 2/2)

Phenotype: Rib osteolysis
Osteolysis (destruction of bone through bone resorption with removal or loss of calcium) localized to a rib.
Identifier: HP:0034047
Parent terms: is a Abnormal rib morphology; is a Osteolysis
